PMC7204633 F2
Homo sapiens, Enrichr library PFOCR Pathways 2023

Study: PMC7204633
Set type: genes read from a pathway figure of a published paper
Resource: https://pfocr.wikipathways.org/

Genes (10):
ALB PTK2 INS BCL2 GSN MMP9 INS2 CHI3L1 VEGFA TNFRSF12A
